Organism: Homo sapiens
Source: Harmonizome dataset Reactome Pathways 2024
Set type: pathway
Association: protein-pathway associations from curated pathways
Measurement: association by literature curation

Genes (8):
AXIN2, CTNNB1, LEF1, MYC, RUNX3, TCF7, TCF7L1, TCF7L2

Gene set: Binding of TCF/LEF:CTNNB1 to target gene promoters
Link: https://reactome.org/PathwayBrowser/#/R-HSA-4411364
